Gene list: unidirectional circling
Species: Mus musculus (genes given as human orthologs)
Database: Harmonizome dataset MPO Gene-Phenotype Associations
Description: circling behavior in one direction only, either clockwise or counterclockwise (Mammalian Phenotype Ontology, MP_0001396)
Link: http://www.informatics.jax.org/searches/Phat.cgi?id=MP:0001396
Set type: phenotype
Association: gene-phenotype associations from phenotyping studies of knockout mice
Measurement: association by various assays depending on phenotype

Genes (8):
BTBD9 CHN1 DRD2 GNAO1 KCNMA1 LOC102723475 SLC12A2 TSHR
